# FHDC1

Organism: Homo sapiens
Source: miEAA, miRTarBase mature

microRNAs (44):
- hsa-miR-186-3p
- hsa-miR-4790-5p
- hsa-miR-302d-3p
- hsa-miR-302c-3p
- hsa-miR-4310
- hsa-miR-106b-5p
- hsa-miR-1-3p
- hsa-miR-378j
- hsa-miR-192-5p
- hsa-miR-302a-3p
- hsa-miR-150-5p
- hsa-miR-124-3p
- hsa-miR-520b-3p
- hsa-miR-4438
- hsa-miR-6778-3p
- hsa-miR-6839-5p
- hsa-miR-20b-5p
- hsa-miR-3928-5p
- hsa-miR-520e-3p
- hsa-miR-20a-5p
- hsa-miR-373-3p
- hsa-miR-512-3p
- hsa-miR-93-5p
- hsa-miR-520a-3p
- hsa-miR-520g-3p
- hsa-miR-372-3p
- hsa-miR-520h
- hsa-miR-520c-3p
- hsa-miR-7151-3p
- hsa-miR-6819-3p
- hsa-miR-1287-5p
- hsa-miR-519d-3p
- hsa-miR-6806-3p
- hsa-miR-302b-3p
- hsa-miR-520d-3p
- hsa-miR-302e
- hsa-miR-6877-3p
- hsa-miR-619-5p
- hsa-miR-6504-3p
- hsa-miR-526b-3p
- hsa-miR-3135b
- hsa-miR-17-5p
- hsa-miR-106a-5p
- hsa-miR-7157-5p
